Organism: Homo sapiens
Source: ChEA3, Enrichr query co-occurrence library
Content: the 300 genes that most often appear with the factor in gene lists submitted for enrichment analysis

Co-occurring genes (299):
LAPTM5 ITGB2 CORO1A TOX4 RAC2 AURKB PTPRC CD74 PXDN NCOA3 ARHGAP45 CXCR4 LRIG1 ETS1 TNFRSF1B FYB1 ARHGAP30 DOCK2 IKZF1 HCLS1 KIF21B HOOK2 IRF8 INPP5D IRF1
MYO1F BHLHE40 DDIT4 PIK3CD ITGAL ARHGAP9 EGR1 SELPLG TXNIP PLEK RASSF2 ARHGDIB VIM DDR2 ATF3 SEPSECS CD37 CTSS CD53 SMIM29 CD44 PREX1 NIBAN1 CYTH4 SASH3
ADGRE5 IL10RA DOCK10 COTL1 TNFAIP3 MYO1G APBB1IP AHNAK JUNB FOS WIPF1 ALOX5AP DUSP6 RCSD1 PRKCB ZFP36L1 BTG2 ARHGAP25 BTG1 STK17B RASSF5 TSC22D3 PLCG2 ITM2C GBP2
PLPPR3 FMNL1 TRAF3 IL7R PARP14 CD52 LSP1 FERMT3 BIRC3 CCL5 ITGA4 PPP1R15A JUN ISG20 GDF15 NLRC5 KLF2 CD48 CYTIP NDRG1 SOCS3 ZFP36 MYH9 RIPOR2 STK10
NCKAP1L DUSP12 UNC93B1 FXYD5 ADCY7 ARHGEF2 PKN1 KLF6 CTSC HMOX1 TBC1D10C UCP2 MPEG1 CEBPB SEMA4D SORL1 FYN CYFIP2 CSF1R LCP2 DOCK8 SYK MRTFA CCND2 PARVG
CELF2 SPI1 RUNX1 HHAT SAMHD1 IL16 THBS1 SELL PTPN6 NCF4 TGFBI ZFP36L2 TRIB3 DPYSL2 CDKN1A LTB PDE4B BCL3 PIK3AP1 KLF4 VAV1 NOTCH1 HECA IFITM3 CELSR1
PTP4A3 TYROBP CXCL10 ARL4C SAMD9L SRGN RASAL3 EVL CYBA NFKBIZ RUNX3 MYC ICAM1 SH2D3C EMP3 CD83 LONP1 DLEC1 NRROS ANXA1 IFIT3 HCK PTPRE CAPG RGS2
SLC7A5 MSN ARID5B SLFN5 RIN2 ZEB2 LGALS13 RASGRP2 VEGFA SLC2A3 FGR CD84 STAT1 ACAP1 TRAF3IP3 TNFAIP2 CSF2RB LFNG RASA3 PIK3CG TENT5C ARHGAP4 IL2RG PTPN22 KLHL7
TGFBR2 BIN2 ARID5A COLEC11 ARHGAP15 ABCA1 SLC7A11 VSIG2 FLI1 DOCK11 ATP2A3 STING1 CD69 SAMSN1 LYN ADAM19 IFIT2 LIMD2 LY86 ST8SIA4 UBA7 C3 FCER1G ADGRG1 POU2F2
ID2 SLC38A1 CYBB CNN2 SGK1 ITGB7 PLXNC1 SERPINB8 B2M NAPSA ST3GAL1 FANCA FLNA THEMIS2 PIP4K2A ID3 GPSM3 FGD3 LY6E SLC1A5 SPATA13 CD82 CTDSP2 PLCB2 PIK3R1
BASP1 EFNA2 HOOK3 FNBP1 FOSL2 MTHFD2 EPSTI1 FGD2 NCF2 ST6GAL1 RFTN1 SH3KBP1 LGALS1 PIK3R5 TRAF1 PPP1R16B MAFB NFKBIA ELMO1 BCL6 DUSP5 CD68 SP100 WAS PDPK1
RGS1 LPXN EFHD2 GLIPR2 TINAGL1 PSAT1 RHBDF2 HVCN1 EMB ANKRD44 BCL2 ITGAM MARCKS PLEC IL21R DUSP2 RHOH PMAIP1 CD14 HERPUD1 SLC15A3 NFATC2 PLAUR PSMB8

Transcription factor: AKNA (AT-hook transcription factor)
